Gene list: TP63
Organism: Homo sapiens
Source: Harmonizome dataset ChEA Transcription Factor Targets (part 1 of 2)
Set type: transcription factor
Association: target gene-transcription factor associations from low-throughput or high-throughput transcription factor functional studies
Measurement: association by data aggregation
tumor protein p63. This gene encodes a member of the p53 family of transcription factors. An animal model, p63 -/- mice, has been useful in defining the role this protein plays in the development and maintenance of stratified epithelial tissues. p63 -/- mice have several developmental defects which include the lack of limbs and other tissues, such as teeth and mammary glands, which develop as a result of interactions between mesenchyme and epithelium. Mutations in this gene are associated with ectodermal dysplasia, and cleft lip/palate syndrome 3 (EEC3); split-hand/foot malformation 4 (SHFM4); ankyloblepharon-ectodermal defects-cleft lip/palate; ADULT syndrome (acro-dermato-ungual-lacrimal-tooth); limb-mammary syndrome; Rap-Hodgkin syndrome (RHS); and orofacial cleft 8. Both alternative splicing and the use of alternative promoters results in multiple transcript variants encoding different proteins. Many transcripts encoding different proteins have been reported but the biological validity and the full-length nature of these variants have not been determined. [provided by RefSeq, Jul 2008] (NCBI Entrez Gene Database, 8626)
Link: http://www.ncbi.nlm.nih.gov/gene/8626

Genes (6601):
MIMS2 TWNK TBX18 FOXP4 HTR4 MIR222 TMEM47 LOC652276 CDCA7L DDX17 RGS21 GNB1 BOC MAN2C1 PLEKHO2 MIR187 LGALS3BP WFDC10A ZNF576 MRPL49 DLG1 NFE2 CEACAM22P ALKBH3 MIB1
ALG13 AGPS EDEM1 TRAPPC3 PCDHGA5 SEMA6D EFCAB6 PSAT1 NEK11 TNFAIP8 SLED1 ATP6V0A1 NT5DC3 TMEM171 KDM2A PLCB3 ADARB2 RPL11 SMPDL3B MAOA NEO1 ALG5 ADGRF4 ARHGAP21 ARHGAP24
GPN2 CHRNA2 NPAT SLC27A2 SPP2 ARHGEF4 SIGIRR CLDN16 ANXA11 TBX5 RBP2 RHBDL1 POLR2D ALS2CL RDX RSPH10B ZNF155 PPP1R18 SLC4A4 PEX10 PHYKPL PJA2 ILF2 LLGL2 NT5E
RPL13AP3 SERPINF2 MEX3B HTR7 TMC3 LDLR EPM2AIP1 CGB5 PLAGL1 KIAA0753 SLC39A10 TSKS KLHL6 PRB1 ZNF697 SLCO4A1 UCK1 HUS1B APRT TTC39A EXTL3 DYNC1I1 MIR1182 DNAJB12 DNPH1
KIF12 TCF7 TGM5 FASTKD4 PLAAT2 ESPNL ABRACL UMODL1-AS1 SEL1L ABHD6 ADM2 C6orf163 SLC39A9 NANP PML DYNC1I2 SNAPC2 ADAMTS8 CTIF C2CD2 C1orf21 KEAP1 IL18 AKR1B15 DHX32
KIZ MGAT5 P2RX6P GHRHR RAB15 TP53AIP1 C11orf91 CDC42SE2 MIR3150A ADAM30 HHIP NFASC MXD1 FOXL1 IRX6 HNRNPA1L2 RAB11FIP5 TEX13B FXR2 NAIP RPS14 CD82 GDPGP1 CHAT L3MBTL3
PROS1 SARM1 LCE1E EIF2AK3 XKRX ALB PARP6 MAST3 BCAS1 CTSS GNAT3 TDRD1 PDE4C DDX49 TNKS2 MACROD2 CTXN1 MYO1D GPR150 ANKRD29 EDEM2 NBEAL2 KCNJ6 TMEM63B EFNB2
TEAD1 SCN9A LINC00161 BAHD1 NAA38 RACGAP1 RFNG NFAM1 MIR589 GJB1 PDIA6 MAGEC2 ZNF322 GRHL3 PMAIP1 SKOR1 STAR MALAT1 HADH CHST15 MYO5C SCARNA14 B3GAT2 VANGL1 ASXL1
NARS2 NFIB ANKRD2 CEP68 NR3C1 ANKUB1 CDK1 CCDC90B RBM47 SACS CABP5 KLHL15 SGO1 ETV7 HSPB3 CCNF SRSF8 MT1L RBM24 TMEM105 KCNK15 ETV4 SPIRE1 SLC6A16 LHPP
PBDC1 ABCA1 TEX9 SMAD3 KIAA1549L TP53 CFAP418 SLC16A5 CHSY3 NHEJ1 TMF1 TERF2 SNAI2 CHST7 VPS13D AOPEP FLRT1 CD68 AP3D1 MSGN1 EXOC6B SLC5A11 NPC1 CYREN MLXIP
IRX2 COLEC11 PTTG1 CIBAR2 UBE2Z RUFY4 FAM169A MAP6 ITPK1-AS1 SLC14A2 IFFO2 PROKR1 MLLT6 IER3 LRRC45 KLF11 LAMA3 CSRNP2 LOC340074 RRM2 KANK4 LIN9 SLC13A2 LSMEM2 SUPT4H1
YTHDF1 FAM215A RARB MAFA C12orf42 PHLPP1 CXCR2 MMP14 NIPAL4 GSC2 BTC GPR132 ARHGEF7 CREB3L3 HAAO SLC44A1 H3C8 SLC44A3 XPNPEP3 WDFY2 WDR33 TMEM117 PPP2R2C LOC400794 ADTRP
PCDHGA11 ETNK2 SMYD4 RSPH10B2 KAZN TEX29 ITGA2 LRRC75B HPS4 MTCL1 GML TLE6 FGF21 STX7 RPS6KA6 PCDHGA1 KMT5B PDCD6IP MKLN1 TMSB10 ADAM12 TRIOBP CCDC88C DGKD BRSK1
KIAA0087 LBR SMCR5 FAM114A2 TMEM255A SORBS1 PAX7 PYM1 XPO6 FNDC8 SNX31 IZUMO1 YWHAH CD70 MLF2 GLI2 BCL7A WDR43 CP MECOM SEMA4G UBL3 ASXL2 TNR FAT2
HJURP RPS15 SLAMF9 CIRBP-AS1 METTL3 KIAA1671 ZNF189 VWA2 FJX1 GCNT3 PYHIN1 GUCA1A ZNF34 UBE2D4 MRPL20 MIR1238 TGFBR1 MIR1284 LRRC52 MCHR1 POU5F1B SLC20A2 CTSC SYT15 SP2
RPRD1A CTSH WNT9A DGCR11 THRB RAB31 UBE2D2 SNX24 ZHX3 VWA3B GOLGB1 IFNAR2 TRIP4 PRL RBM4B SRP72 ZNF358 DUOXA2 SLC2A2 GALT MON2 AAMP TNFSF8 TRPC7 MAP2K1
KIF21A INTS15 CARM1 SERPINA10 TTC1 MIR4257 CRACDL VWC2 GNA14 GABPB1 APOBEC2 CPNE8 EGR1 RIN1 OTX2 CNGA3 NSD1 STK33 MIR34A GDAP1 TSC2 PIGG SPATA18 FTO ZFYVE9
KCNJ5-AS1 CPA6 ACSL4 ULK1 SERPINB5 SLC46A1 PCBP4 LCE4A LRP11 HRAS AGAP9 TMEM138 JADE2 STOML1 ADAP2 AKT1 TXNDC5 FLRT2 PCDHGA6 IDI2-AS1 ATP23 TYW1B SS18L1 MELTF GNAT1
AKR1E2 NKX2-8 SLC17A8 CABP2 PCGF3 MAPT FKRP POLR1G CABP7 ELF3 FOXM1 PTPA DLGAP4 USP47 APLN MIR938 LOC100093631 RNF215 GOT2 CDS1 SERPINA6 PHOSPHO2 NHSL1-AS1 NYNRIN COBLL1
C17orf67 SP8 CHSY1 ANKRD18A STK11 TAF13 MIR1275 COX7A2L EHBP1L1 SLC52A2 GPR146 IFIT3 NFX1 CTHRC1 LMBR1 OR5E1P FTL SLC43A2 EMILIN1 BBS12 SPACA9 S100G CATSPERQ DIRC3 IL25
MPZL2 RPA3 CDT1 ENTREP1 TPM1 FBXO28 ZNF561 DSG1 NOTCH2 WDR75 SLC25A32 OCIAD1 MED30 ERMP1 SLC1A4 CHUK RALA VCL ARHGEF5 TLCD4 SERPINB13 PLCE1 DIP2A COPZ2 MAP2
DDX3X HSPB1 PPAN-P2RY11 HSD17B3 MIR26B RAB11FIP4 VWA1 FAR1 SNORA69 MYOC ADAMTS19 MIR497 LRP4 ENTPD4 ZNF236 CHAF1B CRIP2 CFAP144 RSPRY1 POGLUT1 FABP7 PERP NCF1C ZNF618 GAN
ATP5MF THBS2 TIFA PIK3CB CXCL1 LINC00482 FREY1 MEGF6 RFX3 XK PANK1 MBD2 PCDHGA3 FLVCR2 YY1AP1 GJA10 PGK1 SPPL3 DAPP1 LAMA4 WDR25 CSHL1 H1-4 ADIRF VIRMA
NRP2 OGA TRIM9 CA6 MIR939 GATA3 ABCC5 CXCL2 PIK3R2 BIN3 FLNB ETNPPL CPT1A ARHGAP23 MIR639 COQ4 CNTN3 RUVBL1 MIR199A2 ZNF652 SSPN TMEM14EP MCAT ZGPAT FGFBP1
MIR569 USHBP1 NOS1 NID2 DEDD2 PAMR1 PLAC9 SFT2D1 MTA1 PLCG2 ARHGAP26 CYCSP52 ZNF282 RIC3 KIAA0930 BRD9 TYMP LINC01550 CCP110 LINC00339 NME1 LINC02913 LOXL1 IFNG CEMIP2
ZNF77 CMAS GYS2 MED31 ARPC5L SHROOM2 ELL2 PCDH9 SNORA49 SNORA13 TMEM135 MEF2A GSTP1 TMX1 ZC3HAV1 HDAC4 DHX16 SERPINH1 MLH1 FEM1B POLR2F PEF1 DLX2 OR5K1 PKP1
SLC39A11 DPP9 ADK SLC6A18 FAH ATP8A2 PUM2 MIR603 RAP2B GRIA1 C1QTNF7 KLKP1 CHST9 ATL2 RNF151 SLFNL1 DNAAF1 FLJ12825 AHCYL2 ZNF789 CEL STAB2 CCL14 LMAN2L GPC6
FAM184A CITED4 CKAP2 DNAJC5B GPR161 PLD5 CBL MKRN1 INIP OPRM1 SP3 INKA1 TSGA10IP ZNF205 PDE3B LAD1 FABP4 FRYL LOC646214 PRR5L S100A10 NABP1 CCDC34 ZNF425 DNAJC7
PYCR2 ZNF430 GTF3C4 IMMP2L SCG2 SEC16B RASD2 SEPTIN4 GMCL2 CLEC2B FLVCR1-DT SNORA36C BCL9L NSG1 SLC25A39 MAP3K7CL RNF220 NOC4L CSK CDKN1A FCMR ATP6V0C ZCCHC7 PRND KRCC1
NR1H3 LRRC8E KICS2 ZNF25 SYT16 UBE2D1 AKIRIN2 SH3GLB2 ZBED2 FMNL2 TXLNA NMD3 QTMAN DSE WWTR1 NSRP1 MIR708 SPATA21 CCSAP MIR4323 AGPAT2 EXT1 ANTXRL VARS2 ZNF562
STK17B NRBF2 NRG2 LINC02915 SNORD36A DDX42 LGALS9C CDH11 TARDBP TAC1 OSBP CDRT15L2 HOXD10 CHTOP PSAP SWAP70 PCYT1A LCOR GJB6 CDC25C SLMAP VGLL3 KRT14 CDHR2 BICDL1
FBXO17 NDUFA13 C8orf76 FAT1 PSMC3IP DOCK3 AFF3 WWOX MUC2 NOX5 ZNF367 CEBPE TUBGCP2 AGRN IRF5 C10orf62 CEBPD MIR1301 CBY1 CD74 IRF2 FOXJ1 GKN2 CTDSP1 SGPP1
TMEM127 DGKH AIFM1 ANXA10 CDH26 LRATD2 LOC100192426 KLHDC8A TTC28-AS1 G3BP1 LINC00174 CYYR1 GAS2L2 LYSMD2 KMO SLC14A1 INSIG1 UBE4A PTPN3 ABCC2 UBE2G2 POLR2A EXOSC1 TWSG1 PGAP6
FGF22 SNHG9 WDR64 TUBB SGCD PTPRB PNPLA3 AK2 ABCA12 RNF34 NNT RPS6KA1 FAM174A H1-9P KRTAP11-1 INSC PPFIBP2 DELE1 RPS6KC1 MIR181A1 SART3 CMTM8 ITIH4 BDKRB2 GALNT5
SACK1B LLPH LHX6 SDHAP1 TEKT3 ANK2 CNOT8 NOTCH1 ZNF767P PALMD TXNDC2 HTRA3 GTF3C1 EMD UBASH3B SNX29 RND3 ABR HCAR1 DUSP11 IFNGR1 LARP4B MIR454 ASTN2 CHD9
EML5 MPEG1 TPP2 SRD5A1 PADI1 FHIP2B EDNRB NME2P1 COLCA1 ZBTB7A PGBDF SNORA5C MIR1204 EPGN MAPKAPK3 RAP1GDS1 ANKRD1 UPP1 ZNF30 NEDD4L GLRA3 PROK1 MIR1279 BUB1B TMEM254
COASY KLK5 DYRK3 PACRG LSM14B MUSK ZNF750 MAN2A1 STK17A FOXH1 PLA2G4A FBXW2 HULC NUP188 YPEL5 FLG2 MIR181A2 FNDC11 INO80 TAF8 GPRIN2 SPAG8 DESI1 ZMYM1 UIMC1
GSK3B CPNE9 EHMT1 CDAN1 NCKAP1 CYP1B1 RMI2 PCDH17 COBL RELT WDFY3 CEP57L1 PLS1 AP2B1 PPIA KNSTRN SLC66A2 LCE1B NLRC4 TUBG2 DRD2 MROH2B SUMO1P1 PABPN1L TIPARP
SCAP BCL2L14 ATG4D MAFK TBC1D19 LAMB1 HSPA4L LBX1 PLXNB3 TULP1 YKT6 BTBD3 FXYD5 ADARB2-AS1 EBF3 CAVIN2 PSEN2 DNAH9 UBFD1 LMO7 SPEG OTUD7A ATPAF1 TEX56P C1orf220
CCDC134 SPDYE2B INSIG2 LRP2 HK1 PELO SLC12A3 PSG4 LANCL3 UQCR10 TLL2 KRT2 POLE4 MCM5 PTAFR PDPK1 SLC9A6 P2RX1 MRAP2 BDH1 CUX1 IFT57 TULP3 PLPP1 C14orf132
TRIM72 TAC3 OXR1 FBXO47 FAM185A COMMD9 ERCC6L2 MAPK15 CLEC18B SLC16A10 KIF23 UBXN10 DGKI MALT1 VTI1B ATF7IP2 LOC148696 FXYD2 DLX3 PA2G4 NT5DC2 ACVR1B ABCB9 CFDP1 FAM216B
MYO10 PAK6-AS1 SNORD53 CLDN5 SMAD6 CCND1 KATNB1 ZNF440 CAPN12 A2ML1 LIF LGALS3 NOTCH2NLA LRRC10B PAQR7 MIR4313 LHFPL6 LGR4 SMG6 AK3 LPIN1 MRPL42P5 PKN2 CCDC73 SLC24A2
FBXO41 COL19A1 CITED2 AP2S1 ADORA2A-AS1 COMP ATP1A2 PCDHGC3 ALPK2 ST6GALNAC1 ZNF518B POU3F1 MTCH1 SHLD1 CDK13 TET3 PAX6 C4orf51 SMURF1 PER2 C19orf38 HNF1B MRPL14 NFIA TGFA
DSC2 PRG1 IL1A FBXL20 SPAG17 FANCI CBX1 FMO1 NEDD9 SERPINE1 NEK7 GRB10 SPACA6 DCAF8L1 GDA CLDN15 FHDC1 SUSD3 MSH2 DAZAP1 KCNB1 GINS2 PAX5 GPLD1 CACNA1E
INPP5A TBC1D32 SCG5 PUM1 ITGB3BP APC2 PRR34 PCMTD1 NCOA2 MBNL2 ABAT DPH6 OSBPL11 KCNJ12 CYB561A3 SPEM1 TEDC1 HTR3E LOC440173 CEMIP LOC729603 UBR5 PCDHGA8 MMP3 POLR2J2
COMMD5 TNNT2 COA8 VANGL2 MIR602 NRXN2 NDST1 STEAP3 AP1M2 PEG3 CIB1 SERPINI2 GUCY1B2 ANKRD45 FGFR2 SDC4 NFIX PIGR IL12B MRPS35 MERTK FAM86C1P IGFL3 TTBK2 KREMEN2
DKK1 COL5A1 INPP1 MMP12 FGF1 FCGR2B ZNF322P1 PSD3 TMEM87B TAB3 GATAD1 DUSP16 ADCK5 SPDYE2 TTLL5 OR51B4 NOSIP SLX4IP IL34 SGCE KCNH2 PRKG2 DGCR6L ANPEP OR5T1
PARP3 AKAP9 ZFP41 FAM89B ITGB4 RNU5E-1 GCNT4 ANKS1A QKI BCL2L10 PALLD EFHD2 IL36B HSPA12B MAP3K4 SERPINB7 PDZD4 LOC728323 TMEM258 ADAP1 PHTF2 UBE2E2 PTBP3 BPNT2 DIS3
CDK6 MAGI3 SNORD113-1 PHLDA3 PTCHD3 ACOT12 RBX1 KRT33A ZNF827 SIX2 LINC01588 TADA2B MEP1A DDHD2 OR52E8 TRHDE ECT2L LOC90834 RPL23AP64 PXT1 SPTBN5 SNAR-G1 SLC12A4 TMEM131 STX3
PDHA2 FAM204A NUMA1 LTBP1 MAML2 BICD2 ZNRF2 ASPH FTSJ1 SLC12A8 PWWP2A GJB5 PRICKLE2 ATP5IF1 CDKN1C ATRNL1 NMNAT2 HCP5 SEMA3B ACY3 ENHO HRNR UBR7 PRICKLE3 GJC3
LOC642852 SAV1 SNF8 DGLUCY MEIS1 UGT2B4 PTPN4 SOX6 SSH2 MYO6 IRF2BP2 PTTG1IP ZFP91-CNTF SIKE1 EQTN SALL2 SLC11A1 SSTR4 MMP28 PLCD1 HCG26 ADH7 RIPK4 SNORA64 CYP3A5
ARHGEF16 PI4K2B NIT1 LRFN5 PIF1 DACH2 SLC25A17 KLF15 RFX2 CPNE5 FGF17 PMM1 PHACTR2 SPRY4 RBL2 LRRC36 AHNAK2 ARFGAP3 VCF1 FBLIM1 SPNS2 UTP3 LOC441204 SSC4D N4BP1
CALML3 FUT1 HNF4G CBFA2T3 LINC00112 EREG SELENOV ACTL7B RHOT2 PAX8 SMAD5 DDX60L AKNAD1 MIR2117 CRYBG2 SPAG16 TRIM67 CD99 ZNF311 LLGL1 SLC26A2 ZNF395 BBS10 CYB5D2 PLIN2
APOO MTX2 BMP4 ARL4C CSNK1A1L PARVA ICAM4 LPIN2 SDHAF3 CSNK1D MSR1 GK5 VPS37B ZNF658 SACK1G PRR14L BBOX1 UBA7 SNORA78 PART1 GNA13 EN2 ANKRD33B LIMD1 SESN1
RPTN ENPP2 PTBP1 GOPC GAB2 TOPAZ1 MIR891A GPC4 VPS13A ISLR2 COG2 DDX59 CELSR2 SLITRK1 OTUD7B DCBLD2 TMEM174 FAM184B GRIK4 ADCY4 SH3BP1 SRRM3 CD52 OXT TMEM89
RBFOX1 POLR2J GUCD1 LOC100126784 PCCA REN MIR548J IFT74 PLSCR5 MIR1253 FOXA1 FCHO2 AMPD3 ECI2 PTX4 REXO1L1P ACTL7A EPHB1 RGS8 PKM MAP3K9 SDHAP2 MSANTD4 RASSF10 SPATC1
SERTAD2 LOC285593 HMGCR LINC01547 CT62 PRR22 ATP6V1C2 RHPN1 MMAB ACSL3 EDN1 EMC7 MYCBPAP GTF2IRD1 TKTL2 CTNNBIP1 PTGFRN COL7A1 PIN4 PTPN13 ZNF816 ZMYND8 CDC16 OR5AK2 CDC42BPA
TP53I3 ADRB1 NR2F6 AGBL5 ZDHHC3 TSKU SLC37A3 RFX7 PI4KAP2 ARHGEF33 C12orf56 LPAR6 LRP1B CD96 RPL7 LOC90784 LOC100130093 FXYD3 LOC286238 SAMD12 TIMMDC1 CENPA MAGEF1 UGGT2 URB1-DT
LOC407835 DIPK1A GLI1 S1PR5 FAM50B NFYC FGF11 PHF21A TMEM268 ERO1B HAO2 STING1 CARMIL1 EBAG9 CRCP MICB RNF144B FOXA3 RBMS3 DDX12P CPM ANKLE2 TMEM201 MCF2L2 PEX13
HS6ST1 CCDC81 METTL13 KCNK1 B3GNT6 NRCAM SYT7 SGK1 LINGO2 RB1 PGM2 IGSF3 FAABTP RAB7A CASTOR2 ALKBH4 SFSWAP MIR1258 PLAT NHEG1 SH3BGRL3 MIR1286 EDN2 TMEM259 PLBD1
NPEPPS NBR2 CEP41 FOXK1 CCDC6 JMJD8 NRM GPX8 ATG16L1 PUDP VIT RAB13 ZNF277 HDAC9 VEZF1 ZC3H7A AIP RPLP1 CYRIA NRP1 SLC25A13 STBD1 CASKIN2 UTP25 PI16
TANGO6 BORA LRCH1 LIMK2 GDNF PLD6 NT5C1B TAF1B TEAD4 KNCN ITGA3 OR4C12 STARD13 ADISSP DNM1L EMP2 CUTC TGFBR3 ERP27 GTF3C2 CRYBB1 AIFM3 ZFAT TMPRSS4 SDK2
SAAL1 FLJ42351 BANF1 CERT1 EHD4 B3GNT5 GPR85 NCK2 CYP2B6 RPL39 PYROXD2 KLF3 EFNB1 ARHGEF17 HSF5 ZNF510 PTGER4 PRDM4 IL18BP HOXC6 USP31 POMT2 ZNF488 NMBR ATP6V0D1
TBX1 PLXNC1 CYB5D1 SUPT20H CARINH ZNF414 ELMO1 TOMM6 UPK3B SMAD9 PRKRIP1 GALNT18 TPST2 FADS1 PIM2 SALL4 BPESC1 FAM177B CCNDBP1 EYA2 WDR37 MIR1305 KLHL31 WDR90 CCDC54
HEMK2 RTN4RL1 MICOS13 GRINA CYB5R5 MIR24-1 MFSD6 PRKG1 DSG2 USP12 TFEB CAMK4 NBEAL1 TECR FSHB SIMC1 EXOSC7 ZP4 RGS2 C10orf88 TMEM42 DAP ATP5PO CAPS TGS1
PNN ERICH1 BLTP3A SAMSN1 ANTXR2 SMUG1 RAB3IL1 AMBP BAALC-AS2 LAPTM5 HSPA1B DKFZP586I1420 LMX1A OSBPL6 ETV5 PITPNM1 TEX101 ERICH4 TONSL LBP CFAP210 NDRG3 PSD4 BEGAIN SHQ1
TEF SNTA1 HOMER2 GALNT2 FOXK2 HLA-E ATP10D NFU1 CCM2 NTF4 VEGFC TPTE2P3 MIR2053 CEBPG KLRB1 CDC42EP1 BCAR3 UQCC5 CORO1C SGMS2 SPRED2 SYNGR1 NRN1L TBR1 SMIM15
BCOR TLDC2 DCLK3 TAF1A IGFBP2 CEP128 PLIN5 HYCC1 ITFG1 FAM174B KDM6B HSBP1 PAQR5 P2RY11 HS6ST3 FAM219A R3HDM2 PGPEP1L ZBED8L XRCC6 CCR7 WHR1 TFAM P4HB LY75
BLNK INPP4B ACBD6 MIR3178 MDM2 SPG7 RBPJ OLR1 ZNF251 SMARCD3 MACROH2A1 SLC50A1 PQBP1 PSMA7 NTPCR ID2 RRP12 AMIGO2 HACD2 DNAAF3 SETD1B MIR1293 SLC5A4 EAF2 MIR4287
SPG11 PLPPR1 VOPP1 TTC39B CCL11 RASGRF1 IKBKB ADGRA3 SPIRE2 LCE1A SLC23A2 PSG11 IL20RB ID3 BIK CEMP1 BEST2 ARID5B FAM106A TNFRSF19 BLCAP ABCA7 EFCAB9 PSMB10 FSTL5
MCF2 SNCG ORM1 FHAD1 ZC3H12D CAPN11 UBQLN2 HSPB8 ANGPT2 LTB4R2 ATP5MC1 WNT7A FNTA CZIB ZC3H10 POMGNT1 RPL31P11 CHST14 FRG2C GTF2IP1 ESRP1 MB21D2 MRPL1 CRYL1 NPHP4
AKR1B1 SPINT2 TRAF7 KRT16P3 CCR1 TJP1 SORT1 GABPB1-IT1 MYH15 GPER1 COL18A1 CCNH SLC22A11 NXNL2 SYMPK LOC148413 CAPNS2 PPP1R21 PPP1R13L USP46 KDM4E UAP1 MIR564 TBC1D14 TSHZ3
RPF2 RNASEH1 PPFIBP1 PLEKHM2 GLIS1 ABCA4 NISCH DEPDC7 CAMK2G RERE CASP2 APLP2 TOP1MT TPPP3 PANK3 HES1 PDXDC2P-NPIPB14P CSTA PRODH ATP11C ZNF85 MSX2 RAP1A LINC00520 CALB1
FUS GABARAPL3 LAMTOR1 CYP4B1 CRTAM SRPRB COMTD1 PRRC2B DPEP1 SCARNA12 VPS52 BMS1 CREG2 CLCN1 ARAP1 AMELY SUSD4 NUP93 NUBPL PRM1 TLR10 APBA2 ETF1 WHAMM DCXR
WNT16 CRMP1 SOCS1 POLR3D LDAH CLYBL MMP1 DENND3 ZNF514 MIR4290 IFT140 NF2 BCAS4 OAT RPTOR ARMC7 ANKEF1 FAM181B SAMD4A SCN11A H2BC9 ANAPC4 LRRC15 EPSTI1 BPGM
EXOC3-AS1 EID1 NYAP1 PDCD4 CFAP161 KCNK10 FEZ1 SFN ATXN7L1 SNORA70C SLC35F4 MYB ELK3 TSEN15 CPT2 TINAG EVX2 EOMES SACK1F KRT74 LRBA CYP26B1 MED27 MIR339 EPHB3
FN1 ZKSCAN5 KDM4C RNH1 SNORD121B SLCO6A1 TEKT5 RCN3 ZBED8 DUSP13B RUNX1 ADNP CLCN7 KDM4D CLMB ZNF281 B4GALNT2 S100A16 NGLY1 HNRNPUL1 SCAMP1 CDH18 KCNJ5 CH25H TNFRSF1A
CYSTM1 RAB2A NUP153 CLTCL1 CCL16 SCARNA15 PSMA6 ATXN1 BUD31 TBCD AGPAT4 SRD5A3 BAZ1A TMEM200A DDX52 SERGEF TAF15 ZNF319 MCTS2 GALNT15 ADGRB2 CYLD CCDC9B COXFA4L2 P2RX7
OTX1 GAA OR9K2 ASIC1 KCTD20 SAXO5 GALNT14 SNORA38 CD2 ACOT11 RNF38 PLXNA1 CLPTM1L ART3 ZDHHC11 FARP1 KLHL13 FER1L5 SFRP1 MYH9 SLC9A8 IFNK YWHAZ ADAM22 CDH20
CMPK2 DRAM1 PTK2 WDSUB1 MCOLN2 MTMR10 SRC HOPX OAS1 PLA2R1 USP48 RESF1 NDUFA12 SPCS3 ARFGEF1 CLCA4 CIRBP DDX53 CAPN14 BET1 SUPT3H PHLDB2 CTSK LAMP2 C5orf46
COPE CNOT6 BCL2L13 CNOT6L WDR35 FDXR MGST2 HERC3 MTM1 TRIM29 PFKFB4 KCNA7 SPRTN PFN3 MIR570 CASP6 LINC00474 HSF2 AKR1A1 SNCA ANKRD13B RHOBTB2 MIR598 HHEX CALB2
TMEM79 RIOK2 VIM KDM2B PGAM2 DSTN CHCHD6 LHX2 PRDM1 RBKS CCDC28A SND1 NFE2L3 TMEFF2 MPP4 SMIM19 SH3YL1 HCAR3 STK3 AMBRA1 P2RY14 MASP2 HIF1A WNT3A LOC645166
CBFA2T2 SEM1 TPM4 ATXN7 TRAF3IP2 TMPRSS13 MYO5A RAB18 SLU7 ARMC2 ACP7 RPH3A RPS23 ALLC KRT77 TAFA3 OSBPL2 SLC10A6 CUL9 CCR4 DHRS2 B4GALT4 CAMK2B SNORD24 GNAO1
SLC4A11 DNAJB6 STK16 LHX3 KANSL3 HOXC12 EIF3M KIAA1586 ENTPD7 ADRA2A NKX6-1 AQP3 CD9 IL22RA2 GNAQ TMEM250 LONRF2 SUSD1 CCDC178 CADPS2 DDI2 MIR611 GATA4 TMEM266 NUTF2
PTPRZ1 MRPS30 KDM8 MIR1976 FRMPD1 RYBP RCN1 MTRNR2L8 WDR41 ARSI DNMT3A SIRPB2 MYL12A ZNF212 CEP44 NUDT14 PLA2G12B RNASEK FAM168B TNFAIP3 PRM2 PPP4R4 MRPL52 FGF7P6 IRF3
NSUN6 ZNF655 AMOTL2 CAV3 ACTRT3 NHSL2 GADL1 HECTD4 NBEA SCN4A CAMKK1 FLYWCH1 CTSB CCNG2 SLC29A1 ITCH SKP2 CDC42SE1 KANK2 MIR595 HHLA1 CAV2 MTMR14 ETAA1 PAPSS2
LIMA1 SPTLC2 GATA5 KIAA1958 GNAI1 NUAK2 MIR663A CENATAC TTR HORMAD2 SAFB PARK7 GPS1 P4HTM LDLRAD4 MIR4310 DMRT3 MCF2L LOC100131257 TBC1D9 SSBP2 STT3B TRIR CEACAM20 HCRTR1
MIR27B PCDHGC5 RUNX2 PCDH12 DLEU2L MIR100 BABAM1 PLOD1 MYL10 DDIT3 ECHS1 LINC00160 ZNF526 IL1RN NECAB2 SREBF2 ZDHHC7 DESI2 PLEKHM3 CCDC144CP ARAP3 SLX9 RABGAP1 SRP19 POU1F1
BAG6 POU2F2 LDLRAD1 ZSWIM6 THUMPD2 CCT4 ZNF135 C12orf75 PLEKHA6 STC2 RNF130 PLXNB1 RIOX1 GATB HSD11B1L FNTB FFAR2 TINAGL1 TSHB RABGEF1 CACNB4 PTGR3 CREB3 MIR192 ZNF76
TADA2A RCL1 MAPKAPK2 HELZ ADH1A ITGB2 SINHCAF USH1G FTH1 AHNAK AASS DYSF CAPN8 NOBOX SNHG20 TXN2 MIR3138 BZW2 CMSS1 SLC39A6 GLIS3 LINC00313 GRK2 ZNF702P ASCC3
TBC1D1 CD38 FBLN1 OR5K3 RNF182 IGF2BP2-AS1 KLK6 LRCH3 HECW1 PAQR4 CDH3 PKP3 MIR429 ATG2A SETD7 PARL COL28A1 NUDCD3 CHRM5 ZBTB10 BRAF ZC3H12C IGFBP3 CD44 RGS3
PBRM1 ADRA1B TRIQK ETS2 PCDHGC4 GPHN ZNF584 COG1 GATA6 RNF141 UBE2F TTYH3 FKBP10 EPB41L1 ZBTB4 POLR3G UGT1A7 PDIA3P1 MDC1 TMEM222 MTREX POP1 CHRNB1 MS4A10 MDFI
ARL4D TEX19 TRPS1 DOP1B CATSPERT ZNF345 ZNHIT1 KRT19 SNX33 SENP8 FAM174C CYP3A7 CSNK1G1 CYRIB HEMK1 PHYHD1 TMEM51-AS1 SLC29A3 SLC31A2 CPEB2 DAAM1 MAB21L3 MIR4279 ARHGEF18 PLA2G6
F2RL1 PRPF40B MIR214 TXNDC8 NKIRAS2 PIAS4 HSD17B4 SNTB1 CLOCK VCAM1 ZNF532 LSM4 SPCS1 FOXB2 DSC1 TEDC2 MIR383 TMCC1 SLC35F6 EGFL7 SNORD99 TRMT9B BAP1 CHGA MOV10
SERPINA1 CABCOCO1 TSPAN14 DOLPP1 TEAD2 TMEM50B UHRF1 SURF1 LMO4 ACTR6 PKNOX1 ITPKC GARIN4 C18orf54 ACSBG1 INPP5D STK32B PSG1 ADGRF1 CCDC138 FREM2 PRNP INTS7 OR5B2 SFXN5
TAF1C HPGD RIPK1 SIM1 EPM2A HSPG2 SSB CASKIN1 EIF1AD USF1 PINX1 ENTPD3 ANTXR1 COG6 CHST6 LGALS9B ANKRD10 MESD PPRC1 SAMD14 ISG15 TCN1 EVPL GATAD2A MRC2
CCNT1 ACTMAP AKR1B10 CDC7 TANK USP24 LY86 SPRING1 AQP4 RTP1 HK2 LINC00158 PLEKHA5 ATE1 E2F8 ADAMTSL3 NT5C2 ZSCAN22 SH3GL1 HS3ST2 MIR3199-1 NEDD1 KCTD10 TNNI1 NR5A2
SUN2 SPARC RNF126 WSB1 RCOR3 DIXDC1 FAM153B MVB12B PAPPA2 GFPT1 TIPE3 GGACT ANKMY1 ARHGAP17 TGM4 STAT4 MAP3K12 TMEM270 CSF1 KCNJ15 FAIM DUOX2 BCL2L1 CDCA7 MME
HEATR6 TMEM43 CPNE7 CKB CRYBG1 NREP KATNA1 STRC INTS9 GPATCH2L ZNF503 ITGB8 EFHC2 CCNO SYT2 KRT15 SAXO4 ATP1A1-AS1 IGSF8 TTBK1 ITPR2 CCR10 NDUFS6 RYK AXIN1
OR10P1 TMEM218 ZNF543 CBX2 CLCF1 CDH4 DROSHA QPCT RPL5 CLDN22 ATP5F1D TNFRSF25 BTNL8 CD79B PRAM1 LOC100131496 CKS1B RPS6 TRIO MEOX1 RNASE11 SRSF3 CFAP92 LPCAT2 KSR1
ADAM5 ZXDB TOX2 PWP1 RASGEF1B ABCD4 PRUNE1 SMC1B CKMT1A NOC3L CCN2 OTOP2 PCDHGA7 ATG4A PEX39 GUF1 FBXO22-AS1 TREX2 CHP1 SCMH1 RTP5 ABTB2 SLC7A14 PLAC1 RNF19A
ZCCHC8 SAMD3 SLC71A2 KASH5 SF3B6 SNORD96B HLA-DOB CCNL2 SACM1L PAK1 SAP30L DDHD1 CD58 KNTC1 KDM3A CCDC158 BTN2A3P SPECC1L PROCR PLCG1 KRT13 DMBX1 ATP6V1E1 NPNT MYOF
PAQR6 TXNDC17 LRRFIP1 SPEN PTP4A1 RSPH1 STOM MYO1E MAP7D2 COX19 LDAF1 BMP1 NOP53 GDPD5 TMEM8B GALNT3 DDX31 PMP22 RPL7L1 HTR1D GPR68 LOC284648 NEUROG3 ZNHIT6 CYP4F3
ACER3 HACL1 SPPL2A MIR548N FAM13C SNORA38B SBF1 SRCIN1 KIF6 FAM47B ME3 SLC15A1 ANKRD35 N4BP2L2 SDC1 DPH5 AUH MIR320A VPS33B SLC71A3P FKBP9 PPP5C BMP2K TAS1R2 SIN3A
LOC202181 GADD45A SOCS3 MAPK8IP1 WDR47 FCAMR ATXN1L SP6 SREK1 PSD2 FAM222A TRMT10B C1D PSMD7 GPR153 HES3 TMC8 PAAF1 LINC00111 C11orf71 TWF1 EHD2 BMP7 LOC285768 UNC5B
H2BC10 SIRPD HPCAL1 CTSO OAF LTB4R MKNK1 BARX1 FRZB SPEF1 SCAMP5 SOBP TLE4 KCTD1 ZBTB38 ITGAM DHRS9 PCDHGA12 SARS1 ELOVL5 ITGA11 YIF1B ADGRV1 DNER PAQR3
TRIM16 HIPK2 FUNDC2P2 SPNS3 CMPK1 LINC00696 SYTL1 TERB1 RNF148 ADRA2B ANO1 ZBTB46 IRF6 EXTL2 ZDHHC1 S100A13 NOX4 ROBO1 ABLIM1 LINC00189 SHB PLB1 MTTP MIXL1 ZDHHC17
VSNL1 RSL1D1 KCNU1 PLEK2 DLX4 COL16A1 ZNF704 SPMIP2 RAPGEF5 OSBP2 CASTOR3P NUBP2 CNOT12 CA5A YWHAG DNAJC15 SYNGR2 ALDH1A1 ESRRG UBXN11 S100A2 NFAT5 PARN SEMA4F TCF25
MT4 SLC10A2 DDX1 GABRR3 TM9SF3 PLOD3 LPGAT1 EEF1G PCA3 SLC25A31 RHOF DUS3L NPHP1 MIR585 TIAM1 BAG5 CLEC4GP1 DHRS7C AMER3 ANXA2 AGAP11 RNF217-AS1 TMEM175 AVP NEK1
ZBED5 MYLK TAB2 MIRLET7A2 NCEH1 CAMP HEATR5B DNMT3B ALK TERB2 RCSD1 XRCC1 CFAP300 RPSAP52 PCSK5 ZFP42 CPEB3 KLHL21 LIMS1 ADARB1 CACNG5 PDE6B PACS1 TANC2 ARPP19
TNIP1 SNORD10 PIWIL1 NKAIN2 RAC3 AGER AANAT MIR550A1 PKHD1L1 PRKCE FZD6 NTN3 ARHGAP27P1 KCNC2 C7 PSMG1 BEND5 CAMK1D PTCHD1 NCF4 CACNA1D NT5C3B PPP2R2B CATSPERZ CD28
CCL27 FKBP14 ARHGAP5 IPCEF1 IL38 CPSF4L CLIP2 ASCL2 RTP3 GRHL2 ATP8B3 RNASE12 TBC1D2 ODAD2 PARVG SPRR1B FAM120B DNAJC8 IDH3A AREL1 LIPG CHADL SLC45A3 EPB42 TCERG1
TLE1 SRGAP3 CHML ST3GAL6 GSAP KRT42P GFI1B KHK NFKB1 SNRPA1 ST7L FAM220A FLYWCH2 RANBP6 TFDP3 FAM111A SIRPA MIR1244-2 MED15 NR4A2 XIAP MYH6 MED22 BACC1 CASQ2
HOXD9 SHOC1 MISP NRXN1 SAR1A B4GALNT4 DDIT4 CMTR1 PPP4R1 ACOT9 FIGNL1 ELN OTUD5 SDR42E1 GPD1L RGS17 FAM234B VAPB SH2D1B SULT1A1 TMEM41A POR CYB5R1 NHLH2 RPS21
VAV2 SCEL VMAC DGCR5 RAI1 HEBP2 RB1CC1 CCL23 CDHR1 ZNF682 ZNF516 PTDSS2 MASP1 SMC6 MACC1 POPDC1 ZNF513 SIRPB1 MIR1200 MIDEAS EFEMP1 ZNF696 HCG22 FOXO3 JAG1
PITPNA TP63 LOC100129148 ZSCAN1 RHOB KTN1 GFOD1 GRIK2 BICRA PDLIM3 RAET1E ASS1 RPS4X TMEM52B CPN2 GNAI2 NPFFR2 BAX SCD5 AQP10 RABGAP1L LOC150776 CDC42 TMEM102 TXNDC11
GOLGA1 OR1M1 MARVELD2 RWDD3 LOC728554 TMEM165 MYO3B RNASE7 ZPLD1 TMEM140 CDK5RAP2 ZSCAN9 ZNF669 PTMA TDRKH MICAL2 SNX7 FLJ40194 GRB2 USP10 CABLES2 TFRC MIR4301 DCC THEM4
OLFML1 NPFF PCDH1 SASH1 PPP1R14C PDLIM4 EPCAM HNRNPM EFS ARL9 VPS54 ZNF860 CDKN2A-AS1 CYP3A4 FHL2 ADA EIF5 MIR1231 LOC400927 RAPGEF3 FBRSL1 DYNLT2B BDNF-AS KIAA1614 PGAP1
CDH1 C1orf105 RBP1 LOC100128573 MIR711 XRN2 SLC25A44 FMN1 JUN TTC7B CRADD UGT1A8 CYP51A1 SHMT2 PTK7 LPAR3 LRRC58 CBLL1 WDR5 URB1 NDRG1 TRPM1 RASEF SMAD7 RIMS1
CBY2 DIPK1B PDLIM1 RGS20 MIR1322 ZNF843 RASIP1 GPR87 CYP21A2 TSC22D1 GIP OR13J1 SYN2 GPBP1L1 THRSP CCDC18 ELANE CTBP2 SLC6A11 GLRX3 SH3RF2 NOL11 MIR548Q RAP1GAP PRSS54
TMEM120B PRINS ZCCHC14 UNC45B CCT7 PSKH1 PRG4 RNF135 TSN SRSF4 MIR23B RNU4ATAC SNORD60 MRPL27 TNFRSF17 AKR7A2P1 MAP2K3 DAGLB ARG2 SYT5 SEMA6B RP2 KLF9 NSUN5P1 ADCY9
MYO18A SNORA26 KCNK12 CGAS AP3S2 RAB35 SNORD36B BRINP2 TYW1 ANAPC7 TG ABCD3 INTS12 NXNL1 RAB11FIP3 ZNF44 NHS SH3BP4 LRRFIP2 HOXD13 RBM19 TUT4 ACSL1 IWS1 KRT9
PRPSAP2 AARD XDH PFDN2 DUSP22 PEX7 PCDHGA2 CLBA1 ZNF790 LYPLAL1 ENOX1 LAMB4 PRRC2A RALGDS FOXR1 RBM43 EXOC3L2 MED4 SLC1A3 CLDN17 KIF24 CYB5B HSPA4 SLC7A7 IQGAP1
PPP1R13B MIR4262 C11orf86 RAB40C BSX CASTOR1 THSD1 RFPL4B ZFP37 C19orf33 ERGIC1 MGAT4C MAPK8 SLC22A20P SPATA4 SLC5A1 CERS3 SLC6A15 MAMDC2 ZNF474 MIR26A1 PRDM15 BEST3 MAT1A PTPRG
SNORD124 SELENON SERPINB11 SHLD2P1 CHRNE DMRTB1 ALDH4A1 ANKFY1 UPK1B LEMD2 SIN3B NLGN2 CCPG1 NASP RNPEP MIR761 KPNA3 CEP250 FMO9P POLR1A LINC01599 DEPDC1B NANOS1 MATN1 TOR4A
ICA1L GSDMA METTL21C IGFBPL1 ADRM1 ARL14EP MIR449C CHIT1 PCDHGA9 TLR4 FITM1 PTPN12 GRHPR C2orf42 GTF2H2C TMEM183A RASGRP3 MRNIP SGCG SRGN GSDMC ZNF462 RAB4A OTUB1 RNF43
ELOVL4 GRM8 RAB24 ZNF366 OR10A6 C6orf89 LOC286094 RANBP10 NIN KCNK18 SOX2-OT SKAP2 LOC101929469 GINM1 DMPK MIR548A1 SPDYE1 STAB1 P2RY1 PDGFA TMEM170B THSD7B SYT9 POU5F2 TAS2R41
FAM168A ECSCR RAPGEF4 SLC35D1 MEIS2 TM7SF2 SSR1 CNOT4 PNPLA1 TIMM17B COPS7B SLC9A7 CAGE1 GRAP2 STK24 RPL21P44 WDR86 PTCD1 CREB3L2 FOLR1 SIL1 TLR3 RFX8 ZNF428 SEC24B
KDM7A SNRPD3 COL21A1 IKBIP PDZRN3 LOC283914 SMYD3 SLC17A6 OR7E37P DRC8 NHSL3 STIM2 RIOK3 KRT25 MIR1228 PPARA METAP1 TNC FBXL6 MXI1 ETV6 ITPK1 CSDC2 KPNA6 OSTF1
KYAT1 MT1M DDX25 FCGR2A LRRC28 PBX1 LY6E LOC440028 SLC2A13 CIMIP6 DYRK1A HBE1 SCARNA3 OLAH ZNF648 ERC1 MYC TRIM66 MAPK4 PHGR1 GABRQ ORAI2 FAXDC2 LOC340017 CAMSAP1
SCTR MIR933 DNAH8 PKMYT1 CENPU DCP2 TBX2 GRIP1 PTEN SIK1 NEB PAWR WASF3 SPATA20 RIPOR1 ATP1B3 SLC39A14 ICMT ATP5MGL RPLP0 SLC25A5 CBLB ALMS1P1 ITM2B GASK1B
TRIM56 IL16 MT2A MIR205 FIS1 NDUFA11 KCNH3 FCRLA DMTN TRIM71 LHX8 C2orf76 ARK2C ANXA2P2 WDR59 GCN1 UGT1A10 SLC6A5 UPK3BL1 SIX5 LGR6 DCTPP1 RTL10 RAP1B DHRS12
PTPN11 DUSP14 LBH STIM1 GPR25 PXMP2 PALM2AKAP2 FGGY PAFAH1B3 LOC284344 SLCO3A1 AVPI1 PRKAB2 AKT2 GLOD4 MZT1 HIGD2A C3orf49 RNF157 ZNRF4 PSMD9 MYL12B TNS1 UBALD2 GPD2
